quinone reductase (NADPH) activity
Mus musculus, Gene Ontology annotations

Catalysis of the reaction: 2 a quinone + NADPH + H+ = 2 a 1,4-benzosemiquinone + NADP+.

Identifier: GO:0003960
Synonyms: NADPH:quinone reductase activity
Parent terms: is a NADPH dehydrogenase activity; is a oxidoreductase activity, acting on NAD(P)H, quinone or similar compound as acceptor
Aspect: molecular function
Evidence codes: IBA biological aspect of ancestor; IDA direct assay; IEA electronic annotation; ISO sequence orthology; ISS sequence or structural similarity

Genes annotated directly (4):
- Adh4 (alcohol dehydrogenase 4 (class II), pi polypeptide): enables, IDA PMID:10514444
- Cryz (crystallin, zeta): enables, IEA; ISS; IBA; ISO; 1 more
- Vat1 (vesicle amine transport 1): enables, IEA; ISS; ISO
- Vat1l (vesicle amine transport protein 1 like): enables, IEA; ISS
